synaptic vesicle, readily releasable pool
Drosophila melanogaster, Gene Ontology annotations

A synaptic vesicle belonging to the pool of vesicles that are the first to be released as a result of chemical or electrical stimulation e.g. by an action potential, have the highest presynaptic membrane fusion probability and correspond to about 1% of the total number of synaptic vesicles at a resting terminal bouton.

Identifier: GO:1990474
Synonyms: readily releasable pool of synaptic vesicles
Parent terms: is a synaptic vesicle; part of terminal bouton
Aspect: cellular component
Evidence codes: IDA direct assay

Genes annotated directly (1):
- brp (bruchpilot): located in, IDA PMID:23960145
